# positive regulation of protein metabolic process

Organism: Bos taurus
Source: Gene Ontology annotations
Aspect: biological process
Further genes annotated only to more specific terms: 301
Evidence codes: IEA electronic annotation; ISS sequence or structural similarity

Any process that activates or increases the frequency, rate or extent of the chemical reactions and pathways involving a protein.

Genes annotated directly (2):
- TGFB1 (transforming growth factor beta 1): involved in, IEA; ISS
- MTPN (myotrophin): involved in, ISS

Genes annotated directly: involved in, IEA (16):
- ABCA2 (ATP binding cassette subfamily A member 2)
- AGER (advanced glycosylation end-product specific receptor)
- BAG2 (BAG cochaperone 2)
- EIF4G1 (eukaryotic translation initiation factor 4 gamma 1)
- IL15 (interleukin 15)
- INHBA (inhibin subunit beta A)
- KLF2 (KLF transcription factor 2)
- KLF4 (KLF transcription factor 4)
- LRRK2 (leucine rich repeat kinase 2)
- MAPK7 (mitogen-activated protein kinase 7)
- MTOR (mechanistic target of rapamycin kinase)
- PTK2B (protein tyrosine kinase 2 beta)
- RHBDD1 (rhomboid domain containing 1)
- TRAF7 (TNF receptor associated factor 7)
- TRIM32 (tripartite motif containing 32)
- WFS1 (wolframin ER transmembrane glycoprotein)

Identifier: GO:0051247
Synonyms: positive regulation of cellular protein metabolic process; positive regulation of cellular protein metabolism; positive regulation of protein metabolism; up regulation of cellular protein metabolic process; up regulation of protein metabolic process; up-regulation of cellular protein metabolic process
Parent terms: is a positive regulation of macromolecule metabolic process; is a regulation of protein metabolic process
Regulates: positively regulates protein metabolic process
Child terms with annotated genes: positive regulation of protein modification process (90); positive regulation of granulocyte macrophage colony-stimulating factor production (5); positive regulation of translation (82); positive regulation of protein catabolic process (103); positive regulation of proteolysis (36); positive regulation of hemoglobin biosynthetic process (5); positive regulation of amyloid precursor protein catabolic process (12); positive regulation of glycoprotein metabolic process (7); positive regulation of protein maturation (18)
